GO term: 3-demethoxyubiquinone 3-hydroxylase (NADH) activity
Species: Sus scrofa
Database: Gene Ontology annotations
Description: Catalysis of the reaction: a 5-methoxy-2-methyl-3-(all-trans-polyprenyl)benzoquinone + NADH + O2 = a 3-demethylubiquinone + NAD+ + H2O.
Identifier: GO:0160224
Synonyms: 5-methoxy-2-methyl-3-(all-trans-polyprenyl)benzoquinone,NADH:oxygen oxidoreductase (5-hydroxylating) activity
Parent terms: is a oxidoreductase activity, acting on paired donors, with incorporation or reduction of molecular oxygen, NAD(P)H as one donor, and incorporation of one atom of oxygen
Aspect: molecular function
Evidence codes: IBA biological aspect of ancestor; IEA electronic annotation

Genes annotated directly (1):
- COQ7 (coenzyme Q7, hydroxylase): enables, IBA; IEA
